mmu-miR-134-5p
Mus musculus, Enrichr library miRTarBase 2017

Set type: experimentally supported targets of a microRNA
Resource: http://mirtarbase.mbc.nctu.edu.tw/

Genes (24):
Nanog, Creb1, Runx1t1, Cysltr1, Col22a1, Limk1, Snai2, Cmtm3, Cd86, Evi2b, Prkd3, Dcx, Pum2, Sox2, Prrc2b, Chrdl1, Nr5a2, Shc4, Fadd, Gnao1, Lrtm2, Ccdc91, Trpm3, Tmem167
